# development of primary male sexual characteristics

Organism: Xenopus tropicalis
Source: Gene Ontology annotations
Aspect: biological process
Evidence codes: IBA biological aspect of ancestor

The process whose specific outcome is the progression of the primary male sexual characteristics over time, from their formation to the mature structures. The primary male sexual characteristics are the testes, and they develop in response to sex hormone secretion.

Genes annotated directly (1):
- amh (anti-Mullerian hormone): involved in, IBA

Further genes annotated to more specific terms (7):
srd5a1 nr0b1 srd5a2 fshr ar tcf21 lhcgr

Identifier: GO:0046546
Parent terms: is a development of primary sexual characteristics; part of male sex differentiation
Child terms with annotated genes: male gonad development (7)
